Marmota marmota marmota: curated Gene Ontology annotations
Source: UniProt-GOA
Evidence codes: ISS sequence or structural similarity

extracellular region (cellular component, GO:0005576)
- APOA1 (Apolipoprotein A-I): located in, ISS

protein homodimerization activity (molecular function, GO:0042803)
- APOA1: enables, ISS
